positive regulation of protein depolymerization
Homo sapiens, Harmonizome dataset GO Biological Process Annotations 2025

Any process that activates or increases the frequency, rate or extent of protein depolymerization. (Gene Ontology, GO_1901881)

Link: http://amigo.geneontology.org/amigo/term/GO:1901881
Set type: biological process
Association: gene-biological process associations from curated gene annotations
Measurement: association by literature curation

Genes (12):
VIL1 SEMA5A F2RL1 PDXP CFL2 PLEK STMN2 KATNB1 NES AURKB SLN TRPV4
